3-hydroxyisobutyrate dehydrogenase activity
Xenopus laevis, Gene Ontology annotations

Catalysis of the reaction: 3-hydroxy-2-methylpropanoate + NAD+ = 2-methyl-3-oxopropanoate + NADH + H+.

Identifier: GO:0008442
Parent terms: is a oxidoreductase activity, acting on the CH-OH group of donors, NAD or NADP as acceptor
Aspect: molecular function
Evidence codes: IEA electronic annotation

Genes annotated directly (2):
- hibadh.L (3-hydroxyisobutyrate dehydrogenase L homeolog): enables, IEA
- hibadh.S (3-hydroxyisobutyrate dehydrogenase S homeolog): enables, IEA
